Gene list: terminal hypothalamus (rostral hypothalamus)
Species: Mus musculus (genes given as human orthologs)
Database: Harmonizome dataset Allen Brain Atlas Adult Mouse Brain Tissue Gene Expression Profiles
Set type: tissue
Association: gene-tissue associations by differential expression of gene across tissues
Measurement: gene expression by in situ hybridization

High expression (660):
ENTPD1 RBM6 AGRP FZD5 RNF138 ZNF8 DDX39B TP53RK LRRC45 AIMP2 ESYT3 CUL7 EIF3I ZSCAN10 SET RPS25 VIL1 NR5A1 SSH3 ADAMTS1 GPR35 SDC4 DNAJC11 TUBG2 KANSL1
TNRC6A MRGPRX2 EXOSC7 P3H4 CFAP418 DIO2 PCSK1N ARHGAP36 FEZF1 GOLGA5 SSBP4 CAMSAP1 C2orf68 CBX5 MAEL MANSC1 MLC1 SLC25A32 BRD3 SYTL4 ERP29 ATXN1 PARP8 CSPG5 RIPK3
AGPAT5 RPN2 GHRHR AFF4 ACP2 RABL2A CFD SYNGR3 PARP9 DDX55 SLIT2 CAAP1 CHD2 LRRC40 WASHC4 HOOK3 MKLN1 TMEM248 CCN4 TRIR ASB4 PLAGL1 LTF POMC PLSCR1
ZNF346 RPS7 SLC6A6 MAJIN UFSP1 ISLR ISL1 VMA22 SFT2D2 CYP26A1 TXNDC11 COL6A2 GPR85 RETN NUP58 PLCD1 FBXO8 SLC15A2 RFX1 F3 LZTFL1 IFIT1B C14orf119 MIOX COQ8B
GSTP1 RNF139 CCNB1 TMEM209 SLC26A8 G6PC1 RPL19 RNPS1 HES7 CD86 BMP15 DPM3 ERP44 KRT8 AMACR NAA80 ACCS CSNK1E PDIK1L TMEM176A PRKD3 CWC15 IL4 MTMR10 PECR
RPS21 KLK3 PKD1L1 GNB2 CPA1 CCDC77 NPDC1 RESP18 SDCBP2 NT5DC2 TMBIM6 ETS2 OTP CITED1 DEGS2 BCL2L10 HAUS4 ARL6 HOXD10 POLDIP3 AVP VPS11 TDRD3 CDK20 DNASE2
CIAO3 RCAN1 CLDN22 TARS1 POLR2C CTSS DCXR CHD4 CLCC1 DLX1 NIT2 DCBLD1 NAB2 PSMG2 LOX DERL2 MGAT1 STAT5B APPBP2 MKNK1 ANAPC4 RPP21 BIRC5 DCAF12L2 SLC5A11
GCA UHRF1 HEMGN MAGEL2 HNRNPD GTF2H1 SGPP1 FMO1 LSM14A TLR6 TXNDC5 TAPBPL PES1 MYOZ1 DCPH1 NIPSNAP3A RNPC3 EARS2 TMEM176B RNF170 APOBEC3B PLXNC1 COG2 GTF2I RPL5
SLC5A3 CEACAM1 RFC4 ANAPC5 P3H1 EGFL7 GLOD5 IL13RA1 DPH6 CD8B MYL12B SECTM1 IL17B FCGR2A ZNF410 TUB CD320 TAS2R40 IGF2BP1 INSL5 SELL CELSR3 BCL2L14 OXNAD1 MOGAT2
SFPQ GPS1 DPEP1 CXCL13 LANCL1 NSMCE1 ZDHHC20 ARR3 PPP4C C1GALT1 GNAS CCDC178 PCDHB2 TMPRSS11D CD200 ANXA13 VTI1B UMOD EIF4A3 NATD1 ADAT1 IFRD2 CSTA HYAL1 CLN3
SLC35A1 IFNAR1 ZG16 DDX19B USB1 NEU3 EMC3 RPN1 HDC PCDHB14 RAB27A MASP2 XXYLT1 FBP1 MPG ABCC9 CLBA1 RECQL5 FGG GPX3 RAD51AP1 FAM219B ADCYAP1 G3BP1 CAMP
DDX5 RANGAP1 SCARA5 MPO COL5A2 N4BP2L1 SCNN1A FASTKD4 DCDC2 AMIGO2 WBP4 PLAC8L1 USE1 CD96 RALGPS2 EMP3 CMTM8 ALDH1L2 ILF3 ADGRL2 FASTKD5 DUOXA1 PDIA3 NUPR1 MBL2
CHIA SERPINA3 HTR3B RIPPLY3 MORN1 NLRP5 CIZ1 TRIM28 NPY KCNV2 C19orf47 BSX TFCP2 TSR3 TMEM219 CD5L MCM4 NLRX1 STAT3 SMTN SARDH SMC5 ME2 GABRQ SPTLC3
ATG10 SULT1C3 USP21 RHBDD2 PIK3R4 CDKN2C AADAC SST HAUS8 HCK C9orf152 MTIF2 MACROD1 RPS19 ERLIN2 TMEM38B MCFD2 EPYC VKORC1 EAF2 POPDC1 RNF40 BSPRY CDH2 UNG
POLD2 UBE2T EIF3M SLC33A1 S100PBP ANKRD10 CA8 CCT6B PJA1 AADAT ERN1 RPS12 MAGEB16 ITGB6 RNF180 ALPG PTS UBE2Q2 MATN4 PLEK2 ITIH3 TMEM79 RSU1 MFAP2 CRIP1
TIPIN BAZ2B LY86 PCYOX1 NCSTN SLC5A2 MED7 IDO2 CORO1C PGR CALR3 FRZB FRG1 ANGEL2 FAM53A SPINT2 FOXJ3 TOR1A MED27 KDF1 HNF4A GSTA3 RCC1 SLC4A1 C2
LRRC42 TCEA2 PRPSAP1 TRMT2A GRAP2 PELI2 SPINT1 RHEBL1 FAM32A DNAH1 PAN3 CAV3 ODAD1 PHTF2 CRYZ SVBP ART4 ALKBH3 GRHL2 INTS8 CNPY4 NDN PPOX NUBP2 ZBP1
BTG3 CINP UGT2B28 CFAP68 KMT5C NXF1 PRR5 ZFYVE19 EFHD1 GPRASP3 SLC33A2 ALDH9A1 UBE2A LMTK3 TRIP4 PACRGL RPS26 STARD3NL KIF18A HDGF PEG10 HLA-DQA1 RIOK1 ARMCX3 ATOH1
FBXO32 MPZL2 GPATCH2 DAPK2 SLC22A12 RAX SDC2 AP4M1 PARD6G TAF9B TM9SF1 PCSK1 POU2AF1 NUDCD2 ADAT2 MYBPC2 N4BP2L2 INTS9 KCNE4 SMPD2 FOXB1 AKR1B10 GPC3 TMEM161B WDR46
TMEM9B PSMD4 ADCY6 SPINK5 ARG1 SERPINA1 EGF LRPAP1 FANK1 SLC17A2 NCK2 SERPING1 ENKD1 C3orf52 PCDHGA12 GRAMD1A NPY1R MRPS23 ENTPD6 MACROH2A1 FBXL4 PRPSAP2 BUB3 QRFP AARSD1
STMN4 CDC73 EFNA5 CHTF18 LMBR1L USP11 ODAD4 D2HGDH THAP1 ARL2BP KDM4B KDM8 CRABP1 BRD8 MAPKAP1 AAR2 BAIAP2L1 DERA LAMB2 SFSWAP TRAFD1 TXNRD2 SGCE GAST FARS2
IFITM3 MORF4L2 ZPR1 GET4 TSPAN10 SPATS2 EPB41L5 SLC68A1 ARPC1B CMTR1 REXO2 C11orf91 TOM1 RPS6KA6 CMSS1 SURF4 CCL2 TMEM185B C1orf198 OPN4 RBM17 ANKS6 MYL6B WASHC1 RPS16
DHCR7 FADS1 S100A6 PDILT ARF6 CETN3 MESD CEP41 CHPT1 ACOXL ATF3 TIMCC CXCL17 MYPN NXPE2 FKBP6 RNF144B CASTOR1 RBBP8 LYRM2 MIER2 E2F1 SSR3 DAAM1 SDS
NTRK2 NAPRT ELOVL3 ZNF354A CPN1 GSTZ1 TPPP3 ESR1 ORMDL3 CD63 EXOC6 ZNF263 TMED4 MYG1 BIK SPATA9 ADI1 COL4A3 TMC8 OXT TES METTL22 MYCBPAP HERC1 TMEM128
LMAN2L ABHD14B EMCN MKRN1 PRKCSH TCTA UGT1A3 MATN1 PLEKHF1 P3H3 EXOSC2 COX7A2 SPON2 PSMG3 FBXO10 CFAP58 GNMT PPCDC CDX1 RNH1 PAPOLA SLC29A3 SEZ6L DRAM1 RPS15
TSLIG2 SLC25A35 ISCA1 PNMA8B METTL21A SAV1 FGFR3 BTN1A1 HSPB7 ADH7 MAIP1 UBXN2A PSAP GGT1 TNFRSF11B OSGEP PELI1 MARVELD3 BHLHA15 TEAD2 CANX MAPKAPK5 GPC4 ZCCHC9 TOP3B
VAT1 CCDC15 FAM78A UCP2 TRAPPC5 CNOT10 FCRLA ACER3 SLC47A1 PCTP

Low expression (668):
ARL14EP, PLCXD3, UPK1A, UBE2E1, JAK1, TMBIM4, SLC25A40, HAAO, CCDC27, ZNF212, KRT16, GRIN2A, EEF1AKMT2, CASP16P, TAF1B, TBX20, PSMD5, C3orf18, LDAF1, SLC22A14, PIH1D1, HNRNPR, PDS5A, PDZD7, SPSB2,
MNAT1, FYTTD1, BMP1, YBX2, ZSWIM2, MSH5, HCFC1R1, TPRG1, CRYBB3, ACTR6, TFF3, EBAG9, OTOP2, RAB11FIP5, DGKE, MBTPS2, CYTH3, PSME4, WNT5B, GGPS1, OGG1, RMDN3, TIMM17A, EEF1AKMT1, LARP4,
ZNF175, XRCC3, GNAL, FEN1, PPP2R2A, NDC80, PAK5, OSGEPL1, QRSL1, RABEP1, TMEM256, HAPLN1, WDR64, GRPEL2, CEL, IL12A, TMEM126B, IRAG2, NAPG, MBLAC2, TAMM41, HECTD1, FOXA3, GSPT1, RMP64,
STAT2, RIMS1, PNLIPRP1, DMXL1, RAPGEF2, AGTPBP1, ABHD17A, DDX1, CNOT11, POPDC3, INTS2, ZFP90, AHDC1, TRIM14, ANKS1A, MOB4, FUT2, FBXO34, ABO, NUDT19, IMPA1, TMPRSS15, TMEM170A, APOL2, WDR20,
GGA3, LOC100132146, MFAP3L, STARD3, PDCD1LG2, NLN, SCN8A, PNPT1, PURB, CEP152, CASP14, MICU3, COQ6, ANTXR1, ATP5MJ, CCNE1, RAB11A, RNASE11, FBXO7, ATP5MG, MAPK8, PEDS1, COG6, KLF8, KLRG1,
ACBD5, TBC1D9, MUC5B, SLC75A1, DEPDC5, SLC37A2, SLCO5A1, SIN3A, GLT1D1, LPCAT4, ZBTB6, GMPPB, NRIP3, EVI5, AP4E1, PDE12, TRIM23, MRPL49, NCBP1, CAMK1D, KIAA1217, NAA50, PPM1H, WARS1, EMC7,
SYT12, CERK, NPAT, GUCY1A2, C4orf36, COQ10A, IFI16, APOO, NUDT5, ABCG1, CLTC, SCRN3, TMEM132C, NUP85, INSC, MRPL3, OGFRL1, FAM185A, TLK1, TSEN15, PTK7, SFMBT2, NECAB3, MICALL1, ASAP2,
YTHDF1, TRAPPC8, LIN52, MKKS, IPO7, SPEG, BDP1, SEPHS1, AKAP7, ARL4D, KDM3B, QTMAN, FCER1A, ADGRL1, BMS1, LRIG2, PARP1, ZNF326, SLX4IP, NXPE3, BICD1, MARK1, CD207, TMEM8B, GRID2IP,
MMP27, ZFAND4, NKIRAS1, TRIM37, GRAMD1B, EPC1, ACSL4, RBM3, MTMR1, NABP1, CBX6, TENT4B, ARHGAP42, CA1, TRMT2B, ZNF382, KRT12, FAM131B, GNG13, BUD13, CDK11A, MRS2, NELL1, SMAD1, NSMCE2,
STEEP1, STRBP, POLR1E, PDHX, PAXBP1, IFFO1, NIT1, VCPIP1, HSD17B7, CCSER2, CDK8, ZFC3H1, POLR2J, LRRTM3, NDUFB6, GNA14, PSMD13, PPP2R1B, ARPP19, DOK5, FHIP2B, CCDC88A, PDSS2, CRYGB, KLF10,
DHH, POLG, FUT9, CPEB3, ATG4C, FKBP8, RNF220, SLC45A1, LOC101928220, CRTAM, ASB13, EGLN1, MYCT1, CCDC85B, POU3F4, PITRM1, CEP126, PPIG, MECR, CHM, PSPN, INPP5E, CACNG7, KLF13, RPS19BP1,
UGT1A6, ZSWIM7, PURG, GLRX, GID4, NXPE4, BABAM1, PRDX2, TUFM, ACAD11, C18orf32, SLC6A2, NPLOC4, RASSF5, GALNT9, CHLSN, SHMT2, NDFIP2, ATXN7L3, RWDD1, TECPR2, REEP1, SRARP, PRSS21, ATG9A,
ZNF665, KIF26A, FARSA, TTC19, HIGD2A, C11orf87, MTHFS, CPEB1, CDH17, TRPC3, HEATR3, ASAH2, NCAPD3, RHOT1, ORC2, CLDN19, TERF2, SCFD1, MRPL34, AK7, KCNK6, RALGPS1, TTC39B, SHROOM2, UGCG,
SYNDIG1L, ASXL1, ZNF367, LRRC14, PGP, MGAT3, VAX2, GEMIN6, DSC1, PLS1, INPP5J, RUVBL1, SACK1D, LMTK2, GLS2, CALN1, PRRT3, RAVER1, TMED5, FBXO27, TDP2, IGF1R, PTPN4, DIXDC1, SRM,
TMEM98, PPP4R2, TPR, KLRD1, IPO11, EML1, DDA1, TIMM10, PTPN20, UQCC6, YTHDC2, KIF27, NDUFA10, MPHOSPH8, MEGF9, GOT2, TLCD2, NUP188, WDR7, HACE1, MRPS18A, AGPS, PSTPIP1, RNF216, MLLT10,
NAALADL2, IKBKG, MSL2, MSANTD4, PAIP1, OXR1, CDK16, WDR75, VIRMA, MSRB1, ODR4, ATP5F1D, MYO18A, PLXNB3, NOCT, PRDM2, TBC1D5, CHMP2B, STRN, DUS2, MECOM, NECTIN4, TBX4, AKR1E2, PTER,
KRT222, FBXO42, RAD51C, MRE11, PPP2R3C, NRN1L, DFFB, PDCD10, SLC9D1, PPP2R2D, SGCB, ST6GALNAC2, KCNJ12, ACVR1, PCDHB8, EHD3, KLHL38, PCNX2, KRT32, TMEM151B, TIMM44, ESRRB, SMAD4, PSMC1, APH1A,
TP53INP2, FBXL15, TRNAU1AP, PEX13, PIGW, PLEKHM2, FANCA, CYP2C18, PORCN, TMEM86B, TAFA2, ACER2, RDH11, HDX, C2CD4C, KHDC4, HUNK, FMR1, TSPYL5, TFF1, IFT88, MEF2A, EZH2, CLEC6A, FAM91A1,
PTPN21, COMMD9, BOD1L1, LRRC59, EPOP, B4GALNT3, EIF3J, AMBP, RETREG3, MED22, TRNP1, SPG11, C6orf47, CLDN14, EID2, OSBP, MPC1, SLC22A23, ISG20L2, NACC2, MGAT5B, SEL1L, NDUFV1, SAMD12, TMEM14A,
ZBTB26, HNRNPUL2, CDC5L, ACSM5, KCNJ1, CEP43, PDCD2L, RNF146, PGK2, TPI1, DSTYK, PRKDC, DDX54, LATS2, ZNF18, DCAF6, CCNI, BRD7, ILRUN, MED24, BSN, THSD7A, SGF29, PRSS35, WDR38,
NR3C2, ZNF398, NIPA1, MIEF1, MGST3, ZNF266, SYCE2, ING3, PRCP, DOCK8, SHC4, TULP1, LYSMD1, RASSF3, MLLT6, SUDS3, RNF43, ADGRG4, RAB4A, STRIP2, LRRFIP1, APBB2, STAP1, CLTB, IL9R,
ZBTB42, MAP1LC3A, MAP1LC3B, OR6A2, COX20, DDX10, RNF157, SMC1A, FABP2, RBP2, PTPRE, RO60, PAPSS2, ADPRHL1, ZKSCAN3, KPNA2, RAD23A, UGGT1, HEXA, GBX2, KMT5A, GBP3, SLC25A37, PPP1R1B, FOXK1,
SEMA6C, HECW2, TIGAR, CSNK1G3, CBLB, DHX36, DYNC1LI2, DHX37, TLK2, MRPL9, LBR, RTF2, LSM14B, ARHGEF11, GOPC, INSIG2, TPPP2, ZNF394, SLC25A16, UQCRHL, UBXN2B, RLF, ZNF585A, COX14, SAMM50,
LMBRD2, MON1A, MYO6, CELSR2, DDX28, INSYN1, ASAP1, ATP2B2, TRIM8, TSC22D2, OCA2, BNIP1, HILPDA, TRIM35, ZMAT3, EVPL, H1-0, RIOX1, TTC33, FAM170A, SEL1L3, TEX30, TNK2, DECR2, PPTC7,
SYNDIG1, PCDHB4, MARCHF11, MPC2, IPO8, TCHHL1, OLA1, ANKZF1, KLHL12, DDIT4, C11orf97, GABRR2, GPR12, MYPOP, PRMT9, DNAJB14, CUL9, RAPGEF1, TMEM216, ST3GAL5, OGDHL, LRP12, PPIB, SYCP3, THOC7,
SIAE, MMP23B, CTR9, ZFP62, PDE4A, RIMKLA, SLC2A6, MOB2, HOXD1, TAAR9, GSG1L, PRPF39, RNFT2, GPR158, NMRK2, NINJ1, AP3S2, GDAP2, SLC12A6, PCDHB3, UBE4B, MYOM2, PLPBP, THEM6, MPV17,
IRF2BPL, INTS15, TTLL11, LOC100505767, HOXB8, AP1M1, CPM, CRISP1, VPS36, AOPEP, SLC10A3, E2F8, MTDH, CXXC5, ADRA1D, SH3GL1, BAP1, AKTIP
